Organism: Homo sapiens
Source: ChEA3 tissue library, fibroblast
Content: genes co-expressed with the factor in samples of this tissue

Co-expressed genes (300):
ZNF860, RP11-12A20.10, GULP1, TMEM167A, HMGN3, CXADR, SNRPN, WNK3, OR5F1, RP11-393K12.4, PRELID3BP7, AASS, USP44, DCP2, RBIS, TCEAL8, L1TD1, TERF1, TRMT10C, FAM169A, TET1, ABRACL, LIN28A, ERC2, NUDT10,
ZNF92, B3GAT1, SINHCAF, STK25P1, SCG3, ZNF695, IQGAP2, TPMT, LDHB, VCF2, DRAM2, TRIM71, STRBP, LIN28B, PIM2, ESRP1, ZFP42, NDUFA5, TC2N, AP1S2, MRPL57P7, P2RY1, CECR2, CRIP3, VPS29,
ADGRV1, PDHB, FZD3, GABRB3, N4BP3, BEND4, MRPL3, CD24, DNAJC19, MSANTD3-TMEFF1, GLS2, GCNT2, JARID2, IGSF21, TCEAL7, SALL2, UGP2, GRID2, COX16, SUMO1, POLR3G, SYN2, SET, SORL1, CHMP2B,
CRMP1, ARL5A, CCDC152, TEX15, CAMKV, MYCN, SALL4, NSUN7, RIMKLB, PLA2G3, TSPAN6, TDRP, CHST4, MAGOHB, TUNAR, CRIPTO, MAL2, EIF3M, BNIP3P9, STARD4, ACOT13, N4BP2, LCK, RTKN2, SAP18,
TMEM125, RP11-255H23.2, UNC13A, CCDC88C, HMGCR, NLGN4X, SEPHS1, CNMD, AC018867.1, HOOK1, PSMA2, DCAF13, MAP7, ZNF253, F11R, POLR1D, SEMA6A, SLC7A3, GLDC, CSTF3, NDUFC1, TAFA4, KLHDC7A, SMN2, UBE2N,
CACNA1B, SERINC5, ESAM, VASH2, H3-3A, PRKCQ, BCCIP, SLC16A1, EPHA1, B3GALT1, ARL6IP5, FGFR2, GCSH, TRGV1, PROM1, RP11-317F20.2, ACVR2B, VWDE, PHC1, MDH1, TMSB15B, SUMO2, LRRN1, PFKFB2, ERG28,
ANKRD26P4, ADD2, PROKR1, KDF1, ZNF204P, SLC25A13, SF3B6, IGF2BP1, MED12L, SEM1, POLR2K, KNOP1, TRIM24, AP1M2, LARP7, KGD4, AIF1L, C1D, COMMD6, SMARCAD1, ZNF107, FHIP1A, SPCS2, STK26, FGFBP3,
NPM1, MED4, ZNF121, PUS7L, RIMS4, FAM162A, TTC9, FKBP3, EIF3E, FHDC1, NDUFB4, DCUN1D1, RBM47, MSMO1, CDH1, FNBP1L, IL17RD, CCNG1, NLN, GPR63, CHCHD3, ZNF93, NTPCR, CBLC, AADACL4,
DNMT3B, RP11-219G17.6, MRPL13, TMEM218, EPCAM, CHD7, PEBP1, COX6C, KCNK5, SOX4, JMJD1C, RNFT1, KLKB1, CORO2A, TUBB2B, PAFAH1B2, NR6A1, AC011043.1, PMS1, RP11-162D9.1, ABHD17B, PCDHA11, ZNF678, PREX2, IGDCC3,
PKIB, VN1R51P, DIMT1, NKAIN1, OCIAD1, CDC123, COX11, SRP14, NUDCD1, VTA1, LRP6, MREG, DERL2, DGKK, PTPRZ1, CALN1, PALD1, KIF21B, JADE1, TMEM14A, ZNF146, RAB11FIP4, TSEN2P1, RAB39A, ZNF732,
SUB1, LRRC8B, FGF19, E2F5, RP11-313J2.1, JPH1, KDR, RDH11, SMIM30, ST6GALNAC3, PSMA4, MRPL32, SMIM26, KLHL23, DENND1C, EPB41L4B, NIPSNAP1, NARS2, CBX2, VRTN, CGNL1, DSTN, TMEM151B, CYCS, SYT6,
MOB4, MDN1, ZNF626, NDUFC2, UGT3A2, ZNF826P, HSBP1, NFU1, ZNF138, KCNQ2, RAB9A, YBX2, SKP1, PRDX1, GALNT17, ZNF22, PRKCB, BTF3L4, ZSCAN10, TOMM5, NANOG, CYYR1, TAF9, CFAP77, ANKRD18CP

Transcription factor: ZNF883 (zinc finger protein 883)
